Organism: Rattus norvegicus
Source: Rat Genome Database disease ontology annotations
Evidence codes: ISO sequence orthology

Genes annotated directly (1):
- Rpgrip1 (RPGR interacting protein 1): ISO from CTD; ISO from OMIM; ISO from ClinVar PMID:11283794

Disease: cone-rod dystrophy 13
A cone-rod dystrophy that has material basis in mutation in the RPGRIP1 gene on chromosome 14q11.2.
Identifier: DOID:0111016
Synonyms: cone-rod dystrophy 4; CORD13
Parent terms: is a cone-rod dystrophy; is a retinitis pigmentosa
